Organism: Saccharomyces cerevisiae
Source: YeastCyc, ConsensusPathDB

Genes (2):
- SPE2 (adenosylmethionine decarboxylase SPE2)
- SPE4 (spermine synthase)

Pathway: spermine and methylthioadenosine biosynthesis
